positive regulation of proton-transporting ATP synthase activity, rotational mechanism (GO:1905273)
Mus musculus, miEAA, GO Annotations indirect mature

microRNAs (2):
mmu-miR-301b-3p, mmu-miR-19b-3p
